positive regulation of mitotic nuclear envelope disassembly
Homo sapiens, Gene Ontology annotations

Any process that activates or increases the frequency, rate or extent of mitotic nuclear envelope disassembly.

Identifier: GO:1905559
Synonyms: positive regulation of mitotic nuclear envelope breakdown; positive regulation of mitotic nuclear envelope catabolism; positive regulation of mitotic nuclear envelope degradation; up regulation of mitotic nuclear envelope breakdown; up regulation of mitotic nuclear envelope catabolism; up regulation of mitotic nuclear envelope degradation
Parent terms: is a positive regulation of cellular component organization; is a positive regulation of cell cycle process; is a regulation of mitotic nuclear envelope disassembly
Regulates: positively regulates mitotic nuclear membrane disassembly
Aspect: biological process
Evidence codes: IDA direct assay

Genes annotated directly (1):
- PLK1 (polo like kinase 1): involved in, IDA PMID:20679239
